gga-miR-1684a-5p
Gallus gallus, miRDB v6.0

Method: targets predicted by MirTarget, scored from 50 to 100; a score above 80 is most likely real

Predicted targets, score 80 to 90 (96):
- ABAT (4-aminobutyrate aminotransferase)
- AFF3 (AF4/FMR2 family member 3)
- ANGPTL4 (angiopoietin like 4)
- APIP (APAF1 interacting protein)
- ASB10 (ankyrin repeat and SOCS box containing 10)
- AvBD5 (avian beta-defensin 5)
- BAZ1B (bromodomain adjacent to zinc finger domain 1B)
- BEND4 (BEN domain containing 4)
- C15orf62 (C15orf62 homolog)
- C2orf50 (chromosome 2 open reading frame 50)
- C6orf106 (C6orf106 homolog)
- CAMSAP2 (calmodulin regulated spectrin associated protein family member 2)
- CCDC9B (CCDC9B coiled-coil domain containing 9B)
- CDK6 (cyclin dependent kinase 6)
- CEP85 (centrosomal protein 85)
- CHST3 (carbohydrate sulfotransferase 3)
- CLGN (calmegin)
- CLRN3 (clarin 3)
- CLSTN1 (calsyntenin 1)
- CNTD1 (cyclin N-terminal domain containing 1)
- CPD (carboxypeptidase D)
- CSNK1A1 (casein kinase 1 alpha 1)
- DCAF12L2 (DDB1 and CUL4 associated factor 12 like 2)
- DDIAS (DNA damage induced apoptosis suppressor)
- DENND2A (DENN domain containing 2A)
- DGKZ (diacylglycerol kinase zeta)
- ERGIC2 (ERGIC and golgi 2)
- EXOC5 (exocyst complex component 5)
- EYA3 (EYA transcriptional coactivator and phosphatase 3)
- FAM46C (family with sequence similarity 46 member C)
- FLT4 (fms related tyrosine kinase 4)
- FREM1 (FRAS1 related extracellular matrix 1)
- GANC (glucosidase alpha, neutral C)
- GPALPP1 (GPALPP motifs containing 1)
- GRHL2 (grainyhead like transcription factor 2)
- HES5A (hes family bHLH transcription factor 5A)
- HSD17B11 (hydroxysteroid 17-beta dehydrogenase 11)
- IGSF9B (immunoglobulin superfamily member 9B)
- ILDR1 (immunoglobulin like domain containing receptor 1)
- IP6K3 (inositol hexakisphosphate kinase 3)
- KCNA6 (potassium voltage-gated channel subfamily A member 6)
- KIF7 (kinesin family member 7)
- KLHL12 (kelch like family member 12)
- KRTCAP3 (keratinocyte associated protein 3)
- LARGE1 (LARGE xylosyl- and glucuronyltransferase 1)
- LATS2 (large tumor suppressor kinase 2)
- LMOD2 (leiomodin 2)
- LOC768760 (protocadherin delta 1)
- LYG4 (lysozyme g4)
- MAGI2 (membrane associated guanylate kinase, WW and PDZ domain containing 2)
- MARCHF8 (membrane associated ring-CH-type finger 8)
- MFN2 (mitofusin 2)
- MGME1 (mitochondrial genome maintenance exonuclease 1)
- NCEH1 (neutral cholesterol ester hydrolase 1)
- NCK1 (NCK adaptor protein 1)
- NCOA7 (nuclear receptor coactivator 7)
- NEFL (neurofilament, light polypeptide)
- NHLRC1 (NHL repeat containing E3 ubiquitin protein ligase 1)
- NKIRAS2 (NFKB inhibitor interacting Ras like 2)
- NMT2 (N-myristoyltransferase 2)
- NSMF (NMDA receptor synaptonuclear signaling and neuronal migration factor)
- PDZD11 (PDZ domain containing 11)
- PEX5L (peroxisomal biogenesis factor 5 like)
- PITPNM3 (PITPNM family member 3)
- PLEKHA8 (pleckstrin homology domain containing A8)
- PRKCA (protein kinase C alpha)
- PSD3 (pleckstrin and Sec7 domain containing 3)
- PTGS1 (prostaglandin-endoperoxide synthase 1 (prostaglandin G/H synthase and cyclooxygenase))
- RAB40B (RAB40B, member RAS oncogene family)
- RAD51B (RAD51 paralog B)
- RC3H1 (ring finger and CCCH-type domains 1)
- REL (REL proto-oncogene, NF-kB subunit)
- RHBDL3 (rhomboid like 3)
- RHOF (ras homolog family member F, filopodia associated)
- RNF166 (ring finger protein 166)
- RNF43 (ring finger protein 43)
- S100B (S100 calcium binding protein B)
- SAP130 (Sin3A associated protein 130)
- SCAI (suppressor of cancer cell invasion)
- SEC24C (SEC24 homolog C, COPII coat complex component)
- SLC13A4 (solute carrier family 13 member 4)
- SLC22A13 (solute carrier family 22 member 13)
- SLC9A7 (solute carrier family 9 member A7)
- SPATA18 (spermatogenesis associated 18)
- SSH2 (slingshot protein phosphatase 2)
- STK32C (serine/threonine kinase 32C)
- SYNGR3 (synaptogyrin 3)
- TBC1D24 (TBC1 domain family member 24)
- TMEM161B (transmembrane protein 161B)
- TP53INP2 (tumor protein p53 inducible nuclear protein 2)
- TTPA (alpha tocopherol transfer protein)
- TWIST2 (twist family bHLH transcription factor 2)
- VASH1 (vasohibin 1)
- WNT11 (Wnt family member 11)
- ZDHHC20 (zinc finger DHHC-type containing 20)
- ZMAT4 (zinc finger matrin-type 4)

Predicted targets, score 90 to 100 (44):
- ARID4A (AT-rich interaction domain 4A)
- ARL11 (ADP ribosylation factor like GTPase 11)
- C1QTNF1 (C1q and TNF related 1)
- COL12A1 (collagen type XII alpha 1 chain)
- COL8A2 (collagen type VIII alpha 2 chain)
- DNM3 (dynamin 3)
- DPP9 (dipeptidyl peptidase 9)
- GRPEL2 (GrpE like 2, mitochondrial)
- HEXDC (hexosaminidase D)
- IGDCC3 (immunoglobulin superfamily DCC subclass member 3)
- KCND3 (potassium voltage-gated channel subfamily D member 3)
- KCNG4 (potassium voltage-gated channel modifier subfamily G member 4)
- KCNK9 (potassium two pore domain channel subfamily K member 9)
- KDM1B (lysine demethylase 1B)
- KLHL17 (kelch like family member 17)
- MAPRE1 (microtubule associated protein RP/EB family member 1)
- METTL14 (methyltransferase like 14)
- MMP13 (matrix metallopeptidase 13)
- NCOA6 (nuclear receptor coactivator 6)
- OXSR1 (oxidative stress responsive 1)
- PAK3 (p21 (RAC1) activated kinase 3)
- PDXK (pyridoxal (pyridoxine, vitamin B6) kinase)
- PLEKHA5 (pleckstrin homology domain containing A5)
- PLEKHD1 (pleckstrin homology and coiled-coil domain containing D1)
- RAPGEF5 (Rap guanine nucleotide exchange factor 5)
- RBBP4 (RB binding protein 4, chromatin remodeling factor)
- RBPJL (recombination signal binding protein for immunoglobulin kappa J region like)
- RFLNA (refilin A)
- RIMS4 (regulating synaptic membrane exocytosis 4)
- RRAD (RRAD, Ras related glycolysis inhibitor and calcium channel regulator)
- SLF1 (SMC5-SMC6 complex localization factor 1)
- TANC2 (tetratricopeptide repeat, ankyrin repeat and coiled-coil containing 2)
- TNFAIP8L3 (TNF alpha induced protein 8 like 3)
- TNS3 (tensin 3)
- TRIM67 (tripartite motif containing 67)
- TSHZ2 (teashirt zinc finger homeobox 2)
- UBASH3B (ubiquitin associated and SH3 domain containing B)
- UBP1 (upstream binding protein 1 (LBP-1a))
- UPF3A (UPF3A regulator of nonsense mediated mRNA decay)
- WASF2 (WAS protein family member 2)
- XRCC5 (X-ray repair cross complementing 5)
- ZBTB10 (zinc finger and BTB domain containing 10)
- ZNF652 (zinc finger protein 652)
- ZSWIM6 (zinc finger SWIM-type containing 6)

Transcript models since retired from RefSeq, score 80 or more (93):
- XM_015299656
- XM_015297521
- XM_015291903
- XM_015290541
- XM_015287043
- XM_015287588
- XM_015297488
- XM_015291367
- XM_015287042
- XM_415766
- XM_015291936
- XM_015290534
- XM_015297072
- XM_421181
- XM_015275365
- XM_015290535
- XM_015281719
- XM_015300200
- XM_015288379
- XM_015289636
- XM_015290497
- XM_015290537
- XM_015290041
- XM_015290532
- XM_015290354
- XM_015278135
- XM_015298127
- XM_015291924
- XM_015291896
- XM_015291960
- XM_015300047
- XM_015279847
- XM_015300049
- XM_015291988
- XM_015294745
- XM_015291980
- XM_015279846
- XM_015287048
- XM_015291912
- XM_015294744
- XM_015300050
- XM_015296103
- XM_015291886
- XM_015296737
- XM_015291599
- XM_015298878
- XM_015291953
- XM_015299381
- XM_015279848
- XM_015287046
- XM_015288380
- XM_015287049
- XM_004938889
- XM_015293332
- XM_015298875
- XM_004937021
- XM_015288384
- XM_004938809
- XM_015287047
- XM_015296731
- XM_015291870
- XM_015290538
- XM_015276819
- XM_015280250
- XM_015279563
- XM_015297523
- XM_015279844
- XM_015298877
- XM_015279946
- XM_015287045
- XM_015289621
- XM_015298876
- XM_015291892
- XM_015279578
- XM_418162
- XM_420892
- XM_015291932
- XM_004947438
- XM_015291883
- XM_015288382
- XM_015290536
- XM_417378
- XM_015288398
- XM_015291876
- XM_015288462
- XM_015297522
- XM_015299379
- XM_015288381
- XM_015300048
- XM_015289630
- XM_015290540
- XM_015300469
- XM_015290539
